fatty acid elongation (GO:0030497)
Danio rerio, FishEnrichr library GO Biological Process 2018

Set type: genes annotated to a Gene Ontology biological process

Genes (16):
elovl1a, elovl1b, elovl2, elovl4a, elovl4b, elovl5, elovl6, elovl6l, elovl7a, elovl7b, elovl8a, elovl8b, hacd1, hacd2, hacd3, si:ch73-41h24
